Gene list: HT-29
Species: Homo sapiens
Database: Harmonizome dataset GDSC Cell Line Gene Expression Profiles
Set type: cell line
Association: gene-cell line associations by differential expression of gene across cell lines
Measurement: gene expression by microarray

High expression (194):
UPF2 BOK ALPK3 HNF4G ARSD ROR1 PTK2 ACSL5 ARHGAP12 ADAMTS6 SPG11 SLC5A1 CALML4 KLK14 UGT1A10 SPG21 ARHGEF12 SMG7-AS1 CFAP44 AVL9 TMLHE ZNF212 ERMP1 SLC1A1 GIPC2
SNTB1 TEX12 LMO4 LRRC3 EML4 WDR5B SLC44A4 CNOT8 OMP C9 CFTR NPPC TP53AIP1 ARFGEF1 ATP8B3 GPBP1L1 KRT38 OR7E19P ANKRD17 NOX1 APOH GCC2 TANK TRIB1 AVP
LPIN2 TTC17 DET1 CTNNA3 SCN7A PLIN1 MECP2 TMEM39A RSPH6A F5 TM4SF4 ACSM3 IL22RA1 EDDM3B OSBP RALGAPB STK39 PIK3C2A SPAG16 ACACA OR6A2 SLC12A2 NHEJ1 RAD51D CYP3A7
PROM1 GCNT3 ATP9A PRKAA1 SLC28A2 WASHC5 FAM149B1 MRM1 MYH2 BCKDHB MGAT3 STT3A DNAI2 VNN1 ZBTB7C PEX11A ABLIM1 SLC22A2 RAB20 TOMM70 TAS2R4 ERMAP AQP6 RASSF7 ADRA2A
NR1H3 DOCK1 FGF4 DKFZP434A062 CARTPT PGGHG PLXNB1 CYP3A5 TSPAN3 H3C6 POF1B IFNA21 MYH4 FGFR2 PKP4 TMEM62 GABRP PTPRH TAS2R16 ANO1 PTTG2 ORC2 ROCK2 SHANK1 PIGV
UPK3A RAB40B RBM12 KCNQ1 STX3 KLK6 PRM1 GALNT4 LGALS2 EIF3H TRIM31 SLC9D1 KCNJ14 ROM1 AGER EFCAB14 CXCL11 TTR ZNF221 ETS2 RARG SPRED2 SCN11A ADRA1B EIF4B
POU3F3 OGA RAB11A ZNF552 SKAP1 ABCC4 PNLIP ASCL2 HOXA11 DKC1 ASB4 ID2B HOXA6 MRPL13 CORIN TBR1 AQR TAS2R14 LHX5 DIAPH2-AS1 ARL15 FBP1 ALDH18A1 ENC1 PLAAT3
IL5RA BCAS1 CATR1 SERINC3 ITGB6 APOC4 HK3 MMRN2 SLCO1C1 PPA2 CETN2 RRAGB ARCN1 NSMCE2 LACTB2 FMO2 PPARA DLG3 RIPK1

Low expression (159):
ABCC5, GINS3, PTTG3P, MT1X, ACOT7, ZNF506, AKAP7, COL1A1, RNF122, TYW2, CLCN6, WRAP53, CCNE1, IFNA8, FSD1, ZNF512B, LRRFIP2, HABP4, SATB2, WDR18, PDLIM7, DDX39A, TMEM160, HIPK2, EXO1,
RPS6KA2, MCOLN1, NCAPH2, PRKAB2, HLTF, ANO10, ZNF571, RPS6KB2, PDK3, NEDD8, MRPL4, PRR11, NCS1, RNF40, ZNF654, USP27X, ZNF304, PDE12, FBXL2, PIN1, HIRIP3, RGL1, DTNA, DAXX, EEF1G,
GSTA4, CGGBP1, SF3B5, FAM234B, MRC2, IL1B, LAMA4, FUT8, PPP1R3C, ELOVL5, RAB35, IL27RA, MCM10, CALR, ZFP30, SPC25, TRIP13, CILK1, CLIP4, DISC1, MSH5, NDUFS7, POLH, MT1H, RNASEH2A,
SNW1, TRIB2, WIZ, RWDD1, FZD1, ERO1B, DCT, ST7L, BEX3, MT2A, NR3C1, PTTG1, FSTL3, NTAN1, MIF, MAP1S, FADS2, CDC45, CENPE, CDC25A, AP2M1, DIPK1A, ARHGEF10, NDUFA6, BARD1,
ZNF669, FN1, SF3A1, NDUFA13, IL2, SAMM50, ZBTB39, TPK1, ZNF426, DLL3, MAPK8IP3, HCFC2, TMED1, ORC6, PRR14, TAGLN3, ARHGAP33, RO60, DEPDC1, OCEL1, EDC4, FUZ, ARHGAP10, TCEA2, HSP90AA1,
TTK, FKBP3, DSE, RUNX3, MYCN, SMG6, EIF2B2, PLAT, UBTD1, CHAF1B, XRCC6, FADS1, SOAT1, ZFHX3, ALCAM, MRPL12, HHIPL2, AKT3, ITGA5, SCHIP1, CDC25B, CPM, ATP5F1D, INHBB, EPS15L1,
GNG4, RAG2, COL7A1, KIAA1217, GGH, ATP5PO, DLGAP5, NOC4L, DNMT1
